Organism: Mus musculus
Source: Alliance of Genome Resources curated wild-type expression (part 10 of 10)
Aspect: anatomical structure

Genes expressed here, continued:
- Tmod3: (TS22, RNA in situ) PMID:14681479
- Tmpo: (TS22, RNA in situ) PMID:14681479; (TS28, RNA in situ) PMID:15226823; 1 more
- Tmprss2: (TS28, RT-PCR) PMID:20152175
- Tmt1b: (TS28, knock-in reporter) PMID:24194600
- Tmx2: (TS28, knock-in reporter) PMID:24194600
- Tnc (tenascin C): (TS23, immunohistochemistry) PMID:19020026; (TS28, RNA in situ) PMID:16602821; 1 more
- Tnf (tumor necrosis factor): (TS28, RT-PCR)
- Tnfaip1: (TS25, RT-PCR) PMID:24737445; (TS28, RT-PCR) PMID:24737445; 1 more
- Tnfrsf13b: (TS28, RT-PCR) PMID:24444792; (TS27, RT-PCR) PMID:24444792; 1 more
- Tnfrsf17: (TS27, western) PMID:24444792; (TS27, immunohistochemistry) PMID:24444792; 7 more
- Tnfrsf19 (tumor necrosis factor receptor superfamily, member 19): (TS23, RNA in situ) PMID:21267068; (TS23, RNA in situ) PMID:12763585; 1 more
- Tnfrsf8: (TS28, RT-PCR)
- Tnfsf10: (TS28, RNA in situ) PMID:16602821; (TS23, RNA in situ) PMID:16602821
- Tnfsf13: (TS27, western) PMID:24444792; (TS27, RT-PCR) PMID:24444792; 7 more
- Tnip1: (TS28, knock-in reporter) PMID:24194600
- Tnk2: (TS23, RNA in situ) PMID:16602821; (TS28, western) PMID:16750431; 10 more
- Tnks2: (TS28, RNA in situ) PMID:15226823; (TS28, knock-in reporter) PMID:24194600
- Tnni1: (TS28, knock-in reporter) PMID:24194600
- Tnni3 (troponin I, cardiac 3): (TS22, RNA in situ) PMID:14681479
- Tnpo2: (TS28, knock-in reporter) PMID:24194600
- Tnrc6a: (TS27, RNA in situ) PMID:16033648; (TS22, RNA in situ) PMID:14681479
- Tnrc6c: (TS27, RNA in situ) PMID:16033648
- Toe1: (TS28, knock-in reporter) PMID:24194600
- Tom1: (TS28, RNA in situ) PMID:10329004
- Tomm6: (TS28, knock-in reporter) PMID:24194600
- Tomm70a: (TS22, RNA in situ) PMID:14681479
- Top2a (topoisomerase (DNA) II alpha): (TS22, RNA in situ) PMID:14681479
- Top2b: (TS28, RNA in situ) PMID:16602821; (TS23, RNA in situ) PMID:16602821
- Tor1a: (TS28, western) PMID:16458269; (TS27, western) PMID:16458269
- Tor1aip1: (TS28, knock-in reporter) PMID:24194600
- Tor1b: (TS27, western) PMID:16458269; (TS28, western) PMID:16458269
- Tox4: (TS28, knock-in reporter) PMID:24194600
- Tpbg: (TS23, RNA in situ) PMID:21267068
- Tpcn1: (TS28, knock-in reporter) PMID:24194600
- Tpcn2: (TS28, knock-in reporter) PMID:24194600
- Tpd52: (TS28, RNA in situ) PMID:15226823
- Tpgs2: (TS28, knock-in reporter) PMID:24194600
- Tph1: (TS28, RT-PCR) PMID:19181488; (TS23, RNA in situ) PMID:16602821; 1 more
- Tph2: (TS28, RNA in situ) PMID:16602821; (TS23, RNA in situ) PMID:16602821; 1 more
- Tpi1 (triosephosphate isomerase 1): (TS22, RNA in situ) PMID:14681479
- Tpp1: (TS28, immunohistochemistry) PMID:27508227; (TS28, immunohistochemistry) PMID:25303899; 4 more
- Tppp: (TS28, knock-in reporter) PMID:24194600
- Tprn: (TS23, RNA in situ) PMID:21267068
- Tpsab1: (TS28, RT-PCR)
- Tra2a: (TS27, RNA in situ) PMID:16033648; (TS28, knock-in reporter) PMID:24194600
- Tra2b: (TS27, RNA in situ) PMID:16033648
- Trac (T cell receptor alpha constant): (TS28, RT-PCR)
- Traf4: (TS22, RNA in situ) PMID:14681479
- Traip: (TS28, RNA in situ) PMID:15226823
- Trappc10: (TS22, RNA in situ) PMID:14681479
- Trappc2b: (TS28, knock-in reporter) PMID:24194600
- Trappc9: (TS27, RNA in situ) PMID:20004763; (TS28, RNA in situ) PMID:20004763
- Trbv14: (TS28, RT-PCR)
- Trdmt1: (TS28, knock-in reporter) PMID:24194600
- Trerf1: (TS28, RNA in situ) PMID:12556907
- Trib1: (TS23, RNA in situ) PMID:16602821; (TS28, RNA in situ) PMID:16602821
- Trib2: (TS28, knock-in reporter) PMID:24194600; (TS28, RNA in situ) PMID:16602821; 1 more
- Trib3: (TS28, RNA in situ) PMID:16602821; (TS23, RNA in situ) PMID:16602821
- Trim2: (TS23, RNA in situ) PMID:16602821; (TS28, RNA in situ) PMID:16602821; 1 more
- Trim21: (TS28, RNA in situ) PMID:16602821; (TS23, RNA in situ) PMID:16602821
- Trim24: (TS28, RNA in situ) PMID:10525195; (TS27, RNA in situ) PMID:10525195
- Trim25: (TS22, RNA in situ) PMID:14681479
- Trim28: (TS23, RNA in situ) PMID:16602821; (TS28, RNA in situ) PMID:16602821
- Trim3: (TS28, knock-in reporter) PMID:24194600
- Trim39: (TS28, knock-in reporter) PMID:24194600
- Trim44: (TS23, RNA in situ) PMID:16602821; (TS28, RNA in situ) PMID:16602821
- Trim5: (TS23, RNA in situ) PMID:16602821; (TS28, RNA in situ) PMID:16602821
- Trim59: (TS28, knock-in reporter) PMID:24194600
- Trim67: (TS23, immunohistochemistry) PMID:29911180; (TS23, western) PMID:29911180; 1 more
- Trim9: (TS28, RNA in situ) PMID:16602821; (TS23, RNA in situ) PMID:11960705; 8 more
- Trio: (TS28, RNA in situ) PMID:16943433; (TS27, RNA in situ) PMID:30177526
- Trip13: (TS22, RNA in situ) PMID:14681479; (TS28, knock-in reporter) PMID:24194600
- Trip4: (TS28, RNA in situ) PMID:15226823
- Trit1: (TS22, RNA in situ) PMID:14681479; (TS28, knock-in reporter) PMID:24194600
- Trmt1l: (TS28, knock-in reporter) PMID:17198746
- Trmt2a: (TS27, RNA in situ) PMID:16033648; (TS28, RT-PCR) PMID:14614146
- Trmt9b: (TS28, RNA in situ) PMID:16602821; (TS23, RNA in situ) PMID:16602821
- Trnau1ap: (TS27, RNA in situ) PMID:16033648
- Trp53: (TS28, RNA in situ) PMID:16602821; (TS23, RNA in situ) PMID:16602821; 2 more
- Trp53bp1: (TS28, immunohistochemistry) PMID:26303202
- Trp53bp2: (TS22, RNA in situ) PMID:14681479
- Trp53inp1 (transformation related protein 53 inducible nuclear protein 1): (TS22, RNA in situ) PMID:14681479
- Trp53rkb: (TS28, RNA in situ) PMID:15226823
- Trp73: (TS22, immunohistochemistry) PMID:23863479; (TS23, immunohistochemistry) PMID:30861578; 1 more
- Trpc4: (TS28, RT-PCR) PMID:17345099; (TS28, western) PMID:17345099; 1 more
- Trpm3: (TS28, RNA in situ) PMID:15226823
- Trpm7: (TS28, knock-in reporter) PMID:24194600
- Trpv1: (TS23, RNA in situ) PMID:16602821; (TS28, RNA in situ) PMID:16602821
- Trpv3: (TS23, RNA in situ) PMID:16602821; (TS28, RNA in situ) PMID:16602821
- Trpv4 (transient receptor potential cation channel, subfamily V, member 4): (TS27, RT-PCR) PMID:25637662; (TS28, RNA in situ) PMID:16602821; 5 more
- Trpv5: (TS23, RNA in situ) PMID:16602821; (TS28, RNA in situ) PMID:16602821
- Trpv6 (transient receptor potential cation channel, subfamily V, member 6): (TS23, RNA in situ) PMID:16602821; (TS28, RNA in situ) PMID:16602821
- Tsc1: (TS23, RNA in situ) PMID:16602821; (TS28, RNA in situ) PMID:16602821
- Tsc2: (TS23, RNA in situ) PMID:16602821; (TS28, RNA in situ) PMID:16602821
- Tsc22d1: (TS22, RNA in situ) PMID:14681479
- Tsc22d4: (TS28, RT-PCR) PMID:15895388
- Tsg101: (TS28, RT-PCR)
- Tspan14: (TS23, RNA in situ) PMID:16602821; (TS28, RNA in situ) PMID:16602821
- Tspan18: (TS28, knock-in reporter) PMID:24194600
- Tspan5 (tetraspanin 5): (TS28, RNA in situ) PMID:11472858; (TS22, RNA in situ) PMID:11472858; 1 more
- Tspan7: (TS28, RNA in situ) PMID:16602821; (TS23, RNA in situ) PMID:16602821
- Tspo: (TS23, RNA in situ) PMID:16602821; (TS28, RNA in situ) PMID:16602821
- Tspyl2: (TS28, immunohistochemistry) PMID:16374801; (TS28, RNA in situ) PMID:16374801; 6 more
- Ttc28: (TS28, RNA in situ) PMID:16602821; (TS23, RNA in situ) PMID:16602821
- Ttc3: (TS28, RNA in situ) PMID:10473140; (TS22, RNA in situ) PMID:14681479
- Ttc7b: (TS28, RNA in situ) PMID:15226823
- Ttr: (TS28, RT-PCR) PMID:12834871; (TS28, RNA in situ) PMID:16602821; 1 more
- Ttyh1: (TS22, RNA in situ) PMID:14681479; (TS22, RNA in situ) PMID:17953485
- Tub: (TS25, RNA in situ) PMID:9700199; (TS28, RNA in situ) PMID:9700199
- Tuba1a (tubulin, alpha 1A): (TS28, RT-PCR) PMID:20466094; (TS28, RNA in situ) PMID:17584854
- Tuba4a: (TS28, RNA in situ) PMID:15226823
- Tuba8: (TS28, RT-PCR) PMID:20466094; (TS28, RNA in situ) PMID:19896110; 1 more
- Tubb2a (tubulin, beta 2A class IIA): (TS28, RT-PCR)
- Tubb2b: (TS28, RT-PCR) PMID:20466094
- Tubb3: (TS22, immunohistochemistry) PMID:19380719; (TS22, immunohistochemistry) PMID:35429390; 13 more
- Tubb4a: (TS22, RNA in situ) PMID:14681479; (TS28, RT-PCR); 1 more
- Tubb5: (TS28, RT-PCR)
- Tube1: (TS23, RNA in situ) PMID:16602821; (TS23, RNA in situ) PMID:21267068; 1 more
- Tug1: (TS27, RNA in situ) PMID:15797018
- Tulp3: (TS28, knock-in reporter) PMID:24194600
- Tunar: (TS28, immunohistochemistry) PMID:35036403; (TS23, immunohistochemistry) PMID:35036403
- Tut1: (TS27, RNA in situ) PMID:16033648
- Twf1: (TS22, RNA in situ) PMID:14681479; (TS28, RNA in situ) PMID:15226823
- Twist1: (TS23, RNA in situ) PMID:16602821; (TS28, RNA in situ) PMID:16602821
- Txndc12: (TS22, RNA in situ) PMID:14681479
- Txnip: (TS22, RNA in situ) PMID:14681479
- Txnl1: (TS28, RNA in situ) PMID:16438969
- Txnrd1: (TS22, RNA in situ) PMID:14681479
- Txnrd2: (TS28, RT-PCR) PMID:14614146
- Tymp: (TS23, RNA in situ) PMID:16602821; (TS28, RNA in situ) PMID:16602821
- Tyms: (TS22, RNA in situ) PMID:14681479
- Tyr: (TS23, RNA in situ) PMID:16602821; (TS28, RNA in situ) PMID:16602821
- Tyrobp: (TS28, immunohistochemistry) PMID:18612411; (TS25, immunohistochemistry) PMID:18612411; 1 more
- Tyw1: (TS28, knock-in reporter) PMID:24194600
- U2af1: (TS27, RNA in situ) PMID:16033648
- U2af2: (TS27, RNA in situ) PMID:16033648
- U2surp: (TS27, RNA in situ) PMID:16033648
- Ubash3b (ubiquitin associated and SH3 domain containing, B): (TS28, RNA in situ) PMID:15226823
- Ube2a: (TS28, knock-in reporter) PMID:24194600
- Ube2b: (TS28, knock-in reporter) PMID:24194600
- Ube2e1: (TS22, RNA in situ) PMID:22783725; (TS24, RNA in situ) PMID:22783725
- Ube2g2: (TS22, RNA in situ) PMID:14681479
- Ube2h: (TS28, RT-PCR)
- Ube2k: (TS22, RNA in situ) PMID:14681479; (TS28, RNA in situ) PMID:15226823
- Ube2m: (TS28, knock-in reporter) PMID:24194600
- Ube2o: (TS28, knock-in reporter) PMID:24194600
- Ube3a: (TS28, RNA in situ) PMID:16602821; (TS23, RNA in situ) PMID:16602821
- Ube3b: (TS22, RNA in situ) PMID:14681479; (TS28, RNA in situ) PMID:23200864
- Ube3c: (TS22, RNA in situ) PMID:14681479
- Ube4b: (TS22, RNA in situ) PMID:14681479
- Ubn2: (TS28, RNA in situ) PMID:16602821; (TS23, RNA in situ) PMID:16602821
- Ubr4: (TS22, RNA in situ) PMID:14681479
- Ubxn7: (TS28, knock-in reporter) PMID:24194600
- Uchl1: (TS22, RNA in situ) PMID:14681479; (TS28, RNA in situ) PMID:16602821; 3 more
- Uck2: (TS22, RNA in situ) PMID:14681479
- Ufd1: (TS28, immunohistochemistry) PMID:14614146; (TS28, RT-PCR) PMID:14614146
- Ugdh: (TS22, RNA in situ) PMID:14681479
- Ulk1: (TS28, RNA in situ) PMID:15226823; (TS28, RNA in situ) PMID:16602821; 1 more
- Ulk2: (TS22, RNA in situ) PMID:14681479
- Ulk4: (TS28, immunohistochemistry) PMID:24284070; (TS28, western) PMID:24284070
- Umad1: (TS28, RNA in situ) PMID:16602821; (TS23, RNA in situ) PMID:16602821
- Unc13b: (TS23, RNA in situ) PMID:16602821; (TS28, RNA in situ) PMID:16602821
- Unc5a: (TS24, RNA in situ) PMID:23457482
- Unc5b: (TS23, RNA in situ) PMID:21673655; (TS24, RNA in situ) PMID:23457482
- Unc5c: (TS23, RNA in situ) PMID:16602821; (TS24, RNA in situ) PMID:23457482; 2 more
- Unc5cl: (TS28, RNA in situ) PMID:16602821; (TS23, RNA in situ) PMID:16602821
- Unc5d: (TS23, RNA in situ) PMID:21673655; (TS24, RNA in situ) PMID:23457482
- Uncx: (TS28, RNA in situ) PMID:16602821; (TS22, RNA in situ) PMID:14681479; 1 more
- Upf3a: (TS28, RNA in situ) PMID:23821644; (TS28, immunohistochemistry) PMID:23821644
- Upf3b: (TS28, immunohistochemistry) PMID:23821644; (TS26, RNA in situ) PMID:23821644; 1 more
- Uqcc1: (TS28, RNA in situ) PMID:11118897
- Uqcr10: (TS22, RNA in situ) PMID:14681479
- Uqcrb: (TS22, RNA in situ) PMID:14681479
- Uqcrc1: (TS22, RNA in situ) PMID:14681479
- Uqcrc2: (TS22, RNA in situ) PMID:14681479
- Uqcrh: (TS22, RNA in situ) PMID:14681479
- Uqcrq: (TS22, RNA in situ) PMID:14681479; (TS28, RNA in situ) PMID:16901643
- Uri1: (TS28, immunohistochemistry) PMID:9878255
- Urod (uroporphyrinogen decarboxylase): (TS22, RNA in situ) PMID:14681479
- Uros: (TS22, RNA in situ) PMID:14681479
- Usf2: (TS28, RNA in situ) PMID:15226823
- Usf3: (TS28, knock-in reporter) PMID:24194600
- Uso1: (TS28, RNA in situ) PMID:16602821; (TS23, RNA in situ) PMID:16602821
- Usp10: (TS28, RT-PCR)
- Usp14: (TS28, knock-in reporter) PMID:24194600; (TS23, RNA in situ) PMID:16602821; 1 more
- Usp17la: (TS28, RT-PCR)
- Usp2: (TS28, knock-in reporter) PMID:24194600
- Usp22: (TS28, RNA in situ) PMID:15226823; (TS28, knock-in reporter) PMID:24194600
- Usp27x: (TS28, RNA in situ) PMID:16602821; (TS23, RNA in situ) PMID:16602821
- Usp29: (TS28, RNA in situ) PMID:10958632
- Usp3: (TS28, knock-in reporter) PMID:24194600
- Usp38: (TS28, knock-in reporter) PMID:24194600
- Utp3: (TS28, RNA in situ) PMID:11404095; (TS27, RNA in situ) PMID:11404095; 1 more
- Utrn: (TS28, RT-PCR)
- Uxt: (TS28, RNA in situ) PMID:15226823
- Vamp2: (TS28, RT-PCR) PMID:27713690; (TS22, RNA in situ) PMID:14681479; 2 more
- Vangl2: (TS27, western) PMID:31909712; (TS27, RNA in situ) PMID:16487141
- Vars1: (TS22, RNA in situ) PMID:14681479
- Vash1: (TS28, RT-PCR) PMID:29146868; (TS25, RT-PCR) PMID:29146868
- Vash2: (TS25, RT-PCR) PMID:29146868; (TS28, RT-PCR) PMID:29146868
- Vasp: (TS27, western) PMID:10069337; (TS28, western) PMID:10069337; 1 more
- Vat1l: (TS23, RNA in situ) PMID:16602821; (TS28, RNA in situ) PMID:16602821
- Vav2: (TS28, RT-PCR)
- Vax1: (TS28, knock-in reporter) PMID:24194600
- Vcam1: (TS23, RNA in situ) PMID:16602821; (TS28, RNA in situ) PMID:16602821
- Vcan: (TS28, RNA in situ) PMID:16602821; (TS23, RNA in situ) PMID:16602821
- Vcl (vinculin): (TS28, RT-PCR)
- Vdac1: (TS23, RNA in situ) PMID:16602821; (TS28, RNA in situ) PMID:16602821
- Vdac2: (TS22, RNA in situ) PMID:14681479
- Vegfa: (TS28, RT-PCR); (TS26, immunohistochemistry) PMID:26646502
- Vegfb: (TS23, RNA in situ) PMID:16602821; (TS28, RNA in situ) PMID:16602821; 1 more
- Vezt: (TS28, RNA in situ) PMID:20188128; (TS28, knock-in reporter) PMID:24194600
- Vgll3: (TS28, RNA in situ) PMID:19118645
- Vil1 (villin 1): (TS28, RT-PCR)
- Vim: (TS28, immunohistochemistry) PMID:23285135; (TS22, RNA in situ) PMID:14681479
- Vip: (TS28, RT-PCR)
- Vldlr (very low density lipoprotein receptor): (TS22, RNA in situ) PMID:14681479; (TS28, western) PMID:19393635; 1 more
- Vmn1r26: (TS27, RNA in situ) PMID:16033648
- Vopp1: (TS28, knock-in reporter) PMID:24194600; (TS28, RNA in situ) PMID:15226823
- Vps13a: (TS28, RNA in situ) PMID:16602821; (TS23, RNA in situ) PMID:16602821
- Vps13b: (TS28, RT-PCR) PMID:37573958
- Vps25: (TS28, knock-in reporter) PMID:24194600
- Vps26c: (TS22, RNA in situ) PMID:14681479
- Vps35: (TS28, RT-PCR); (TS27, western) PMID:23259059; 3 more
- Vps37d: (TS28, knock-in reporter) PMID:24194600
- Vps39: (TS28, knock-in reporter) PMID:24194600
- Vps4a: (TS28, knock-in reporter) PMID:24194600
- Vps72: (TS28, RNA in situ) PMID:16602821; (TS23, RNA in situ) PMID:16602821
- Vps9d1: (TS28, knock-in reporter) PMID:24194600
- Vsnl1: (TS28, RNA in situ) PMID:16602821; (TS26, western) PMID:31712124; 3 more
- Vstm5: (TS28, RT-PCR) PMID:27683913
- Vsx2: (TS23, RNA in situ) PMID:16602821; (TS28, RNA in situ) PMID:16602821
- Vwc2l: (TS28, RNA in situ) PMID:19852960
- Wac: (TS28, western) PMID:37402055; (TS25, immunohistochemistry) PMID:37402055
- Wars1: (TS28, RNA in situ) PMID:16602821; (TS23, RNA in situ) PMID:16602821
- Wasf1: (TS28, western) PMID:12716942; (TS28, RNA in situ) PMID:16723544; 3 more
- Wasf2: (TS28, western) PMID:12716942
- Wasf3: (TS28, western) PMID:12716942
- Washc3 (WASH complex subunit 3): (TS23, RNA in situ) PMID:16602821; (TS28, RNA in situ) PMID:16602821
- Wbp1l: (TS28, knock-in reporter) PMID:24194600
- Wdr1: (TS28, knock-in reporter) PMID:24194600
- Wdr12 (WD repeat domain 12): (TS28, RNA in situ) PMID:16602821; (TS28, knock-in reporter) PMID:24194600; 1 more
- Wdr13: (TS23, RNA in situ) PMID:16602821; (TS28, RNA in situ) PMID:16602821
- Wdr45: (TS25, immunohistochemistry) PMID:34799629; (TS28, western) PMID:34799629
- Wdr46: (TS23, RNA in situ) PMID:16602821; (TS28, RNA in situ) PMID:16602821
- Wdr62: (TS28, RNA in situ) PMID:20729831
- Wdr83: (TS27, immunohistochemistry) PMID:41381792
- Wdr83os: (TS28, RNA in situ) PMID:15226823
- Wfdc2: (TS23, RNA in situ) PMID:16602821; (TS28, RNA in situ) PMID:16602821
- Wfs1: (TS26, RNA in situ) PMID:24694561
- Whamm: (TS28, knock-in reporter) PMID:24194600
- Wif1: (TS23, RNA in situ) PMID:21267068; (TS22, RNA in situ) PMID:18586116; 3 more
- Wipi2: (TS28, western) PMID:31142229
- Wiz: (TS28, RNA in situ) PMID:16602821; (TS28, RNA in situ) PMID:9795207; 1 more
- Wls: (TS22, immunohistochemistry) PMID:20549736; (TS22, RNA in situ) PMID:34321999; 1 more
- Wnk1: (TS22, RNA in situ) PMID:14681479; (TS28, RNA in situ) PMID:16602821; 1 more
- Wnk2: (TS28, RNA in situ) PMID:21733846
- Wnt1: (TS23, RNA in situ) PMID:16602821; (TS28, RT-PCR); 1 more
- Wnt10a: (TS22, RNA in situ) PMID:14681479; (TS23, RNA in situ) PMID:21267068
- Wnt11: (TS28, RT-PCR)
- Wnt2b: (TS22, RNA in situ) PMID:14681479; (TS22, RNA in situ) PMID:17953485; 2 more
- Wnt3 (WNT family member 3): (TS28, RT-PCR)
- Wnt3a: (TS22, RNA in situ) PMID:14681479; (TS22, RNA in situ) PMID:17953485; 6 more
- Wnt4: (TS22, RNA in situ) PMID:14681479; (TS23, RNA in situ) PMID:21267068
- Wnt5a: (TS28, RT-PCR); (TS22, RNA in situ) PMID:14681479; 1 more
- Wnt5b: (TS23, RNA in situ) PMID:16602821; (TS28, RNA in situ) PMID:16602821; 1 more
- Wnt6: (TS22, RNA in situ) PMID:14681479; (TS23, RNA in situ) PMID:21267068
- Wnt7a: (TS28, RNA in situ) PMID:16602821; (TS28, RT-PCR); 4 more
- Wnt7b: (TS22, RNA in situ) PMID:17953485; (TS22, RNA in situ) PMID:14681479; 3 more
- Wnt8a: (TS23, RNA in situ) PMID:21267068; (TS22, RNA in situ) PMID:14681479
- Wnt8b: (TS23, RNA in situ) PMID:21267068; (TS22, RNA in situ) PMID:34321999; 1 more
- Wnt9a: (TS23, RNA in situ) PMID:21267068; (TS22, RNA in situ) PMID:14681479
- Wnt9b: (TS22, RNA in situ) PMID:14681479; (TS23, RNA in situ) PMID:21267068
- Wt1: (TS22, RNA in situ) PMID:14681479
- Wwox: (TS28, immunohistochemistry) PMID:15026124; (TS27, western) PMID:15026124
- Xab2: (TS28, RNA in situ) PMID:15226823
- Xbp1: (TS28, RT-PCR) PMID:17890727; (TS27, RNA in situ) PMID:17890727; 1 more
- Xcr1: (TS28, RNA in situ) PMID:16602821; (TS23, RNA in situ) PMID:16602821
- Xiap: (TS28, RT-PCR)
- Xist: (TS28, RNA in situ) PMID:15226823
- Xpnpep3: (TS28, knock-in reporter) PMID:24194600
- Xpo1: (TS22, RNA in situ) PMID:14681479
- Xpo4 (exportin 4): (TS23, RNA in situ) PMID:16602821; (TS28, RNA in situ) PMID:16602821
- Xrcc1: (TS28, RT-PCR)
- Xylt2: (TS22, RNA in situ) PMID:14681479
- Yars1: (TS22, RNA in situ) PMID:14681479
- Yars2: (TS22, RNA in situ) PMID:14681479
- Ybx3 (Y box protein 3): (TS28, RNA in situ) PMID:15226823
- Yju2: (TS28, knock-in reporter) PMID:24194600
- Ylpm1: (TS28, knock-in reporter) PMID:24194600
- Yod1: (TS28, knock-in reporter) PMID:24194600
- Ypel1: (TS28, knock-in reporter) PMID:24194600
- Ypel5: (TS28, RNA in situ) PMID:15226823
- Ywhae: (TS22, RNA in situ) PMID:14681479
- Ywhag: (TS28, RNA in situ) PMID:16602821; (TS23, RNA in situ) PMID:16602821; 1 more
- Ywhah: (TS23, RNA in situ) PMID:16602821; (TS28, RT-PCR); 2 more
- Ywhaq: (TS28, RT-PCR)
- Ywhaz: (TS28, RNA in situ) PMID:16602821; (TS23, RNA in situ) PMID:16602821; 1 more
- Yy1: (TS27, RT-PCR) PMID:19638226; (TS26, RT-PCR) PMID:19638226; 2 more
- Yy2 (Yy2 transcription factor): (TS26, RT-PCR) PMID:19638226; (TS27, RT-PCR) PMID:19638226; 2 more
- Zbtb16: (TS22, RNA in situ) PMID:14681479; (TS24, RNA in situ) PMID:7623123
- Zbtb18: (TS24, RNA in situ) PMID:17447250; (TS23, RNA in situ) PMID:16602821; 4 more
- Zbtb20: (TS27, RNA in situ) PMID:11744704; (TS24, immunohistochemistry) PMID:11744704; 11 more
- Zbtb4: (TS28, knock-in reporter) PMID:24194600
- Zbtb43: (TS28, knock-in reporter) PMID:24194600
- Zbtb5: (TS28, knock-in reporter) PMID:24194600
- Zc3h4: (TS28, RNA in situ) PMID:15226823
- Zcchc10: (TS27, RNA in situ) PMID:16033648
- Zcchc12: (TS27, RNA in situ) PMID:16033648
- Zcchc13: (TS27, RNA in situ) PMID:16033648
- Zcchc17: (TS27, RNA in situ) PMID:16033648
- Zcchc18: (TS27, RNA in situ) PMID:16033648
- Zcchc4: (TS27, RNA in situ) PMID:16033648
- Zcchc7 (zinc finger, CCHC domain containing 7): (TS27, RNA in situ) PMID:16033648
- Zcrb1: (TS27, RNA in situ) PMID:16033648
- Zdhhc2: (TS28, RNA in situ) PMID:21862448; (TS28, RNA in situ) PMID:15226823
- Zdhhc24: (TS28, knock-in reporter) PMID:24194600
- Zdhhc8: (TS28, RT-PCR) PMID:14614146
- Zeb1: (TS23, RNA in situ) PMID:16602821; (TS28, RNA in situ) PMID:16602821
- Zeb2: (TS22, RNA in situ) PMID:14681479; (TS28, RNA in situ) PMID:15006694; 1 more
- Zer1: (TS28, RNA in situ) PMID:16602821; (TS23, RNA in situ) PMID:16602821
- Zfand5 (zinc finger, AN1-type domain 5): (TS22, RNA in situ) PMID:14681479
- Zfhx2: (TS27, RNA in situ) PMID:16257534; (TS28, RNA in situ) PMID:16257534
- Zfhx2os: (TS24, RNA in situ) PMID:16257534; (TS28, RNA in situ) PMID:16257534; 1 more
- Zfp207: (TS28, RNA in situ) PMID:16602821; (TS28, RNA in situ) PMID:15226823; 2 more
- Zfp24: (TS27, RNA in situ) PMID:18096443; (TS27, RNA in situ) PMID:19544452; 1 more
- Zfp322a: (TS23, RNA in situ) PMID:16602821; (TS28, RNA in situ) PMID:16602821
- Zfp334: (TS28, knock-in reporter) PMID:24194600
- Zfp335: (TS28, western) PMID:23178126; (TS28, knock-in reporter) PMID:23178126
- Zfp346: (TS28, knock-in reporter) PMID:24194600
- Zfp354a: (TS28, RT-PCR)
- Zfp358: (TS22, RNA in situ) PMID:14681479
- Zfp36: (TS28, RT-PCR)
- Zfp36l1: (TS28, RT-PCR)
- Zfp385a (zinc finger protein 385A): (TS28, RNA in situ) PMID:16602821; (TS23, RNA in situ) PMID:16602821
- Zfp41 (zinc finger protein 41): (TS28, RNA in situ) PMID:15226823
- Zfp420: (TS28, knock-in reporter) PMID:24194600
- Zfp423: (TS22, RNA in situ) PMID:14681479; (TS22, RNA in situ) PMID:17953485
- Zfp462: (TS24, RNA in situ) PMID:17207666; (TS26, RNA in situ) PMID:17207666; 2 more
- Zfp516: (TS22, RNA in situ) PMID:14681479
- Zfp521 (zinc finger protein 521): (TS28, RNA in situ) PMID:16602821; (TS23, RNA in situ) PMID:16602821
- Zfp536: (TS28, knock-in reporter) PMID:24194600; (TS28, immunohistochemistry) PMID:19398580
- Zfp568: (TS23, RNA in situ) PMID:16602821; (TS28, RNA in situ) PMID:16602821
- Zfp57: (TS28, RNA in situ) PMID:15226823
- Zfp580: (TS28, knock-in reporter) PMID:24194600
- Zfp593: (TS28, RNA in situ) PMID:15226823
- Zfp60: (TS28, knock-in reporter) PMID:24194600
- Zfp609: (TS28, knock-in reporter) PMID:24194600
- Zfp638: (TS27, RNA in situ) PMID:16033648
- Zfp639: (TS28, RNA in situ) PMID:15226823
- Zfp688: (TS28, RNA in situ) PMID:15226823
- Zfp689: (TS28, knock-in reporter) PMID:24194600
- Zfp704: (TS28, RNA in situ) PMID:16602821; (TS23, RNA in situ) PMID:16602821
- Zfp758: (TS23, RNA in situ) PMID:16602821; (TS28, RNA in situ) PMID:16602821
- Zfp788: (TS22, RNA in situ) PMID:14681479
- Zfp830 (zinc finger protein 830): (TS28, knock-in reporter) PMID:24194600
- Zfp831: (TS28, knock-in reporter) PMID:24194600
- Zfp871: (TS28, knock-in reporter) PMID:24194600
- Zfp945: (TS23, RNA in situ) PMID:16602821; (TS28, RNA in situ) PMID:16602821
- Zfp961: (TS28, RNA in situ) PMID:16602821; (TS28, knock-in reporter) PMID:24194600; 1 more
- Zfpl1: (TS28, knock-in reporter) PMID:24194600
- Zfpm1: (TS22, RNA in situ) PMID:14681479
- Zfyve19: (TS23, RNA in situ) PMID:16602821; (TS28, RNA in situ) PMID:16602821
- Zfyve21: (TS28, knock-in reporter) PMID:24194600
- Zhx3: (TS22, RNA in situ) PMID:14681479
- Zic1 (zinc finger protein of the cerebellum 1): (TS23, RNA in situ) PMID:16602821; (TS23, RNA in situ) PMID:21267068; 2 more
- Zic2: (TS28, RT-PCR)
- Zic3 (zinc finger protein of the cerebellum 3): (TS28, RNase protection) PMID:8557628
- Zmat4: (TS28, RNA in situ) PMID:15226823
- Zmiz2: (TS28, knock-in reporter) PMID:24194600
- Zmynd15: (TS28, RNA in situ) PMID:16602821; (TS23, RNA in situ) PMID:16602821
- Znhit2: (TS28, RNA in situ) PMID:10602999
- Znrd2: (TS28, RNA in situ) PMID:10512749
- Zranb1: (TS28, RNA in situ) PMID:15226823
- Zrsr2: (TS27, RNA in situ) PMID:16033648; (TS28, RT-PCR)
- Zrsr2-ps1: (TS27, RNA in situ) PMID:16033648
- Zscan21 (zinc finger and SCAN domain containing 21): (TS28, knock-in reporter) PMID:24194600
- Zscan22 (zinc finger and SCAN domain containing 22): (TS23, RNA in situ) PMID:16602821; (TS28, RNA in situ) PMID:16602821
- Zswim8: (TS28, RNA in situ) PMID:15226823
- Zwilch: (TS28, knock-in reporter) PMID:24194600
- Zwint: (TS23, RNA in situ) PMID:16602821; (TS28, RNA in situ) PMID:16602821

Further genes annotated to more specific terms (141):
- Maged1 (MAGE family member D1)
- Mocs2 (molybdenum cofactor synthesis 2)
- Maco1 (macoilin 1)
- Adam33 (a disintegrin and metallopeptidase domain 33)
- Gpr161 (G protein-coupled receptor 161)
- Atrnl1 (attractin like 1)
- Rtn4rl1 (reticulon 4 receptor-like 1)
- Pphln1 (periphilin 1)
- Pikfyve (phosphoinositide kinase, FYVE type zinc finger containing)
- Parp1 (poly (ADP-ribose) polymerase family, member 1)
- Mcm2 (minichromosome maintenance complex component 2)
- Ankrd6 (ankyrin repeat domain 6)
- Zfat (zinc finger and AT hook domain containing)
- Atp2b1 (ATPase, Ca++ transporting, plasma membrane 1)
- Dner (delta/notch-like EGF repeat containing)
- Pcdhga4 (protocadherin gamma subfamily A, 4)
- Ina (internexin neuronal intermediate filament protein, alpha)
- Fam124b (family with sequence similarity 124, member B)
- Ckap2l (cytoskeleton associated protein 2-like)
- Ccdc88c (coiled-coil domain containing 88C)
- Crybb2 (crystallin, beta B2)
- Arhgap39 (Rho GTPase activating protein 39)
- Scg5 (secretogranin V)
- B4galt5 (UDP-Gal:betaGlcNAc beta 1,4-galactosyltransferase, polypeptide 5)
- Nmt1 (N-myristoyltransferase 1)
- Cdk5r2 (cyclin dependent kinase 5, regulatory subunit 2)
- Hapln4 (hyaluronan and proteoglycan link protein 4)
- Gprc5b (G protein-coupled receptor, family C, group 5, member B)
- Lgr4 (leucine-rich repeat-containing G protein-coupled receptor 4)
- Fmn2 (formin 2)
- Brpf1 (bromodomain and PHD finger containing, 1)
- Gorasp1 (golgi reassembly stacking protein 1)
- Hephl1 (hephaestin-like 1)
- Rspo1 (R-spondin 1)
- Dmrt2 (doublesex and mab-3 related transcription factor 2)
- Ciao1 (cytosolic iron-sulfur protein assembly 1)
- Rtn4rl2 (reticulon 4 receptor-like 2)
- Ncstn (nicastrin)
- Npas2 (neuronal PAS domain protein 2)
- Ank3 (ankyrin 3, epithelial)
- Sgk1 (serum/glucocorticoid regulated kinase 1)
- Ippk (inositol 1,3,4,5,6-pentakisphosphate 2-kinase)
- Plxnb3 (plexin B3)
- Ablim2 (actin-binding LIM protein 2)
- Gadd45b (growth arrest and DNA-damage-inducible 45 beta)
- Ppp2r5b (protein phosphatase 2, regulatory subunit B', beta)
- Rtl1 (retrotransposon Gaglike 1)
- Tnmd (tenomodulin)
- Kcnq2 (potassium voltage-gated channel, subfamily Q, member 2)
- Opcml (opioid binding protein/cell adhesion molecule-like)
- Tlcd4 (TLC domain containing 4)
- Tmem132e (transmembrane protein 132E)
- Sebox (SEBOX homeobox)
- Ablim3 (actin binding LIM protein family, member 3)
- Plxna2 (plexin A2)
- Cilk1 (ciliogenesis associated kinase 1)
- Hyls1 (HYLS1, centriolar and ciliogenesis associated)
- Gdi1 (GDP dissociation inhibitor 1)
- Prkar1a (protein kinase, cAMP dependent regulatory, type I, alpha)
- Pcdhga12 (protocadherin gamma subfamily A, 12)
- Sh3gl1 (SH3-domain GRB2-like 1)
- Dgkd (diacylglycerol kinase, delta)
- Igsf9b (immunoglobulin superfamily, member 9B)
- Gpr26 (G protein-coupled receptor 26)
- Herc2 (HECT and RLD domain containing E3 ubiquitin protein ligase 2)
- Cntnap5c (contactin associated protein-like 5C)
- Cip2a (cell proliferation regulating inhibitor of protein phosphatase 2A)
- Nwd2 (NACHT and WD repeat domain containing 2)
- Asic1 (acid-sensing ion channel 1)
- Pnpla6 (patatin-like phospholipase domain containing 6)
- Jph3 (junctophilin 3)
- Lrrtm2 (leucine rich repeat transmembrane neuronal 2)
- Gpr85 (G protein-coupled receptor 85)
- Ern1 (endoplasmic reticulum to nucleus signalling 1)
- Atp6v1b2 (ATPase, H+ transporting, lysosomal V1 subunit B2)
- Cited1 (Cbp/p300-interacting transactivator with Glu/Asp-rich carboxy-terminal domain 1)
- Megf9 (multiple EGF-like-domains 9)
- Phactr2 (phosphatase and actin regulator 2)
- Lgr5 (leucine rich repeat containing G protein coupled receptor 5)
- Ppp2r5e (protein phosphatase 2, regulatory subunit B', epsilon)
- Tmem132d (transmembrane protein 132D)
- Tmlhe (trimethyllysine hydroxylase, epsilon)
- Mbd5 (methyl-CpG binding domain protein 5)
- Mapk4 (mitogen-activated protein kinase 4)
- Ncan (neurocan)
- Vangl1 (VANGL planar cell polarity 1)
- Flrt1 (fibronectin leucine rich transmembrane protein 1)
- Htt (huntingtin)
- Cntn5 (contactin 5)
- Ryr1 (ryanodine receptor 1, skeletal muscle)
- Bace1 (beta-site APP cleaving enzyme 1)
- Nkx1-2 (NK1 homeobox 2)
- B4galt2 (UDP-Gal:betaGlcNAc beta 1,4- galactosyltransferase, polypeptide 2)
- Frs3 (fibroblast growth factor receptor substrate 3)
- Asic2 (acid-sensing ion channel 2)
- Pld4 (phospholipase D family member 4)
- Socs7 (suppressor of cytokine signaling 7)
- Cygb (cytoglobin)
- Trak1 (trafficking protein, kinesin binding 1)
- Rrp15 (ribosomal RNA processing 15 homolog)
- Trhde (TRH-degrading enzyme)
- Pip5k1b (phosphatidylinositol-4-phosphate 5-kinase, type 1 beta)
- Capn2 (calpain 2)
- Gpr139 (G protein-coupled receptor 139)
- Stk17b (serine/threonine kinase 17b (apoptosis-inducing))
- D130043K22Rik (RIKEN cDNA D130043K22 gene)
- Cycs (cytochrome c, somatic)
- Lypd1 (Ly6/Plaur domain containing 1)
- Scarb2 (scavenger receptor class B, member 2)
- Frs2 (fibroblast growth factor receptor substrate 2)
- Il1rapl2 (interleukin 1 receptor accessory protein-like 2)
- Aass (aminoadipate-semialdehyde synthase)
- Npy1r (neuropeptide Y receptor Y1)
- Ralgapa1 (Ral GTPase activating protein, alpha subunit 1)
- Mpp4 (membrane protein, palmitoylated 4 (MAGUK p55 subfamily member 4))
- Usp8 (ubiquitin specific peptidase 8)
- Sil1 (SIL1 nucleotide exchange factor)
- Tmod1 (tropomodulin 1)
- Fras1 (Fraser extracellular matrix complex subunit 1)
- Rgs14 (regulator of G-protein signaling 14)
- Ppp2r5d (protein phosphatase 2, regulatory subunit B', delta)
- Pantr1 (POU domain, class 3, transcription factor 3 adjacent noncoding transcript 1)
- Apex1 (apurinic/apyrimidinic endonuclease 1)
- Mgat5b (mannoside acetylglucosaminyltransferase 5, isoenzyme B)
- Mog (myelin oligodendrocyte glycoprotein)
- Dcp1a (decapping mRNA 1A)
- Dtx3l (deltex 3-like, E3 ubiquitin ligase)
- Plxnd1 (plexin D1)
- Plch1 (phospholipase C, eta 1)
- Lncenc1 (long non-coding RNA, embryonic stem cells expressed 1)
- Dux (double homeobox)
- Pantr2 (POU domain, class 3, transcription factor 3 adjacent noncoding transcript 2)
- Mrap (melanocortin 2 receptor accessory protein)
- Cd164 (CD164 antigen)
- Cntn6 (contactin 6)
- Zfp2 (zinc finger protein 2)
- Iglon5 (IgLON family member 5)
- Eef2k (eukaryotic elongation factor-2 kinase)
- Atxn1 (ataxin 1)
- Rspo2 (R-spondin 2)
- Amigo2 (adhesion molecule with Ig like domain 2)

Structure: hippocampus
Identifier: EMAPA:32845
Parent terms: part of telencephalon; part of hippocampal formation
Child terms with annotated genes: hippocampus marginal layer (8); hippocampus ventricular layer (30); hippocampus region (623); fimbria hippocampus (45); hippocampus layer (362); hippocampus alveus (4)
